# regulation of toll-like receptor signaling pathway (GO:0034121)

Organism: Rattus norvegicus
Source: miEAA, GO Annotations indirect mature

microRNAs (1):
- rno-miR-195-5p
